Gene set: PMC8670244-12885 2021 9076 MOESM2 ESM.xlsx-NGS panel-IKZF3 IKZF3
Species: Homo sapiens
Database: Enrichr library Rummagene transcription factors
Study: PMC8670244
Set type: gene sets mined from supplementary tables of open-access papers
Resource: https://rummagene.com/

Genes (15):
- KMT2A (lysine methyltransferase 2A)
- KLF2 (KLF transcription factor 2)
- KIT (KIT proto-oncogene, receptor tyrosine kinase)
- MECOM (MDS1 and EVI1 complex locus)
- KMT2C (lysine methyltransferase 2C)
- IL7R (interleukin 7 receptor)
- MAPK1 (mitogen-activated protein kinase 1)
- JAK1 (Janus kinase 1)
- MAP2K1 (mitogen-activated protein kinase kinase 1)
- KDM6A (lysine demethylase 6A)
- KRAS (KRas proto-oncogene, GTPase)
- KMT2D (lysine methyltransferase 2D)
- JAK2 (Janus kinase 2)
- JAK3 (Janus kinase 3)
- IRF4 (interferon regulatory factor 4)
